Disease: chronic fatigue syndrome
Species: Homo sapiens
Database: Rat Genome Database disease ontology annotations
Description: A syndrome that involves prolonged and severe tiredness or weariness that is unrelated to exertion, is not relieved by rest and for a minimum of six months and is not directly caused by other conditions.
Identifier: DOID:8544
Synonyms: CFS; chronic fatigue and immune dysfunction syndrome; Chronic Fatigue Disorder; chronic fatigue disorders; Chronic Fatigue Fibromyalgia Syndrome; chronic fatigue-fibromyalgia syndromes
Parent terms: is a muscular disease; is a syndrome; is a neuromuscular disease; is a encephalomyelitis; is a viral infectious disease
Evidence codes: IAGP association of genotype and phenotype; IEP expression pattern

Genes annotated directly (15):
- CCL24 (C-C motif chemokine ligand 24): IEP PMID:26615570
- CD28 (CD28 molecule): IEP PMID:18801465
- CTLA4 (cytotoxic T-lymphocyte associated protein 4): IAGP from ClinVar PMID:25741868
- CX3CL1 (C-X3-C motif chemokine ligand 1): IEP PMID:26615570
- CXCL9 (C-X-C motif chemokine ligand 9): IEP PMID:26615570
- DISC1 (DISC1 scaffold protein): susceptibility, IAGP PMID:20227423
- HLA-DQA1 (major histocompatibility complex, class II, DQ alpha 1): IAGP PMID:16049290 | susceptibility, IAGP PMID:16049290
- IL16 (interleukin 16): IEP PMID:26615570
- KIR3DS1 (killer cell immunoglobulin like receptor, three Ig domains and short cytoplasmic tail 1): susceptibility, IAGP PMID:21468604
- PRF1 (perforin 1): IEP PMID:21619669
- REN (renin): IEP PMID:21906029
- SERPINF1 (serpin family F member 1): IEP PMID:16321154
- SLC6A4 (solute carrier family 6 member 4): IAGP PMID:14592408; IEP PMID:15570154 | severity, IAGP PMID:26473596
- TRPC6 (transient receptor potential cation channel subfamily C member 6): IAGP PMID:27834303
- VEGFA (vascular endothelial growth factor A): IEP PMID:26615570
